Organism: Canis lupus familiaris
Source: Gene Ontology annotations
Aspect: biological process
Evidence codes: IBA biological aspect of ancestor; IEA electronic annotation

Genes annotated directly (4):
- ABHD17B (abhydrolase domain containing 17B, depalmitoylase): involved in, IEA
- TTBK2 (tau tubulin kinase 2): involved in, IEA
- ABHD17C (abhydrolase domain containing 17C, depalmitoylase): involved in, IBA; IEA
- ABHD17A (abhydrolase domain containing 17A, depalmitoylase): involved in, IBA

GO term: negative regulation of protein localization to microtubule
Any process that stops, prevents or reduces the frequency, rate or extent of protein localization to microtubule.
Identifier: GO:1902817
Synonyms: down regulation of protein localisation to microtubule; down regulation of protein localization to microtubule; down-regulation of protein localisation to microtubule; down-regulation of protein localization to microtubule; downregulation of protein localisation to microtubule; downregulation of protein localization to microtubule
Parent terms: is a regulation of protein localization to microtubule; is a negative regulation of protein localization
Regulates: negatively regulates protein localization to microtubule
